GOBP_PROTEIN_LOCALIZATION_TO_CHROMATIN
Homo sapiens, MSigDB 2026.2.Hs, GO biological process

protein localization to chromatin

Exact source: GO:0071168

Members (62):
CHMP7 PIAS4 SPI1 VCPIP1 BRD3 LEF1 H4C1 PLK1 H4C8 CDK2 TASOR FAM47E RAD21 H4C14 H4C15 MCM8 H4C2 ERCC6 ZMYND8 H4C11 H4C13 AURKB CDK9 SIRT6 H4C6
BRD2 SPIN1 H4C9 TONSL H4C3 MMS22L H4C16 H2AC8 PRDM16 VRK1 APLF PRKACA JAK2 MCM9 SETD2 H2AC4 INTS6 CENPA PPHLN1 HLTF UHRF1 TNRC18 ESR1 H4C12 RNF4
H2BC11 PARP1 MRNIP CBX5 VCP MSL2 INTS8 LNCPRESS1 H4C4 H4C5 WAPL LEMD2
